Organism: Xenopus tropicalis
Source: Alliance of Genome Resources disease annotations
Evidence codes: IEA electronic annotation

Associated genes (1):
- meis2 (Meis homeobox 2): implicated via orthology, IEA based on MEIS2 (Hsa)

Disease: cleft palate, cardiac defects, and intellectual disability
A syndrome characterized by a combination of congenital heart defects, variable cleft lip/palate, short stature, microcephaly, and digital anomalies that has material basis in heterozygous mutation in the MEIS2 gene on chromosome 15q14.
Identifier: DOID:0111697
Synonyms: Cardiac Malformation, Cleft Lip-Palate, Microcephaly and Digital Anomalies; cleft palate, cardiac defects, and impaired intellectual development; cleft palate, cardiac defects, and mental retardation; CPCMR
Parent terms: is a autosomal dominant disease; is a microcephaly; is a congenital heart disease; is a cleft palate; is a cleft lip
